microRNA set: SNAI2
Species: Homo sapiens
Database: miEAA, miRTarBase mature

microRNAs (38):
- hsa-miR-1-3p
- hsa-miR-1238-3p
- hsa-miR-124-3p
- hsa-miR-128-3p
- hsa-miR-138-5p
- hsa-miR-148b-3p
- hsa-miR-181a-5p
- hsa-miR-182-5p
- hsa-miR-183-5p
- hsa-miR-203a-3p
- hsa-miR-204-5p
- hsa-miR-211-5p
- hsa-miR-218-5p
- hsa-miR-30c-5p
- hsa-miR-4287
- hsa-miR-4685-3p
- hsa-miR-4691-5p
- hsa-miR-489-3p
- hsa-miR-497-3p
- hsa-miR-506-3p
- hsa-miR-545-3p
- hsa-miR-548ae-3p
- hsa-miR-548ah-3p
- hsa-miR-548aj-3p
- hsa-miR-548am-3p
- hsa-miR-548aq-3p
- hsa-miR-548c-3p
- hsa-miR-548j-3p
- hsa-miR-548x-3p
- hsa-miR-5582-3p
- hsa-miR-5701
- hsa-miR-630
- hsa-miR-670-3p
- hsa-miR-6749-3p
- hsa-miR-6792-3p
- hsa-miR-6832-3p
- hsa-miR-9-5p
- hsa-miR-96-5p
